GO term: extrinsic component of postsynaptic density membrane
Species: Bos taurus
Database: Gene Ontology annotations
Description: The component of the postsynaptic density membrane consisting of gene products and protein complexes that are loosely bound to one of its surfaces, but not integrated into the hydrophobic region.
Identifier: GO:0099147
Parent terms: is a extrinsic component of postsynaptic specialization membrane; part of postsynaptic density membrane
Aspect: cellular component
Evidence codes: IEA electronic annotation

Genes annotated directly (1):
- FGF22 (fibroblast growth factor 22): is active in, IEA
